Organism: Mus musculus
Source: miEAA, miRTarBase mature

microRNAs (15):
mmu-miR-1b-5p mmu-miR-297b-3p mmu-miR-376c-3p mmu-miR-466a-3p mmu-miR-466b-3p mmu-miR-466c-3p mmu-miR-466d-3p mmu-miR-466e-3p mmu-miR-466m-3p mmu-miR-466n-3p mmu-miR-466o-3p mmu-miR-466p-3p mmu-miR-467g mmu-miR-669f-3p mmu-miR-669m-3p

microRNA set: Gabra2
